# cytoplasmic stress granule

Organism: Dictyostelium discoideum
Source: Gene Ontology annotations
Aspect: cellular component
Evidence codes: IBA biological aspect of ancestor; IEA electronic annotation

A dense aggregation in the cytosol composed of proteins and RNAs that appear when the cell is under stress.

Genes annotated directly (1):
- efa1G (elongation factor 1 gamma): located in, IEA

Genes annotated directly: is active in, IBA (7):
ddx6 DDB_G0289333 DDB_G0292914 helC atxn2 cotA DDB_G0277957

Identifier: GO:0010494
Synonyms: cytoplasmic mRNP granule; stress granule
Parent terms: is a cytoplasmic ribonucleoprotein granule
